GO term: cadmium ion binding
Species: Mus musculus
Database: Gene Ontology annotations
Description: Binding to a cadmium ion (Cd).
Identifier: GO:0046870
Synonyms: cadmium binding; Cd ion binding
Parent terms: is a transition metal ion binding
Aspect: molecular function
Evidence codes: IBA biological aspect of ancestor; IEA electronic annotation; ISO sequence orthology; ISS sequence or structural similarity

Genes annotated directly (6):
- Nos1 (nitric oxide synthase 1, neuronal): enables, ISO
- Mt2 (metallothionein 2): enables, ISO
- P2rx2 (purinergic receptor P2X, ligand-gated ion channel, 2): enables, ISO
- Prm2 (protamine 2): enables, IEA; ISO
- Slc11a2 (solute carrier family 11 (proton-coupled divalent metal ion transporters), member 2): enables, ISS; IBA; ISO; IEA
- Mt3 (metallothionein 3): enables, ISS; IEA; ISO
